# Dwarfism (part 1 of 2)

Organism: Mus musculus
Source: Rat Genome Database disease ontology annotations
Evidence codes: IAGP association of genotype and phenotype; IEP expression pattern; IMP mutant phenotype; ISO sequence orthology

A genetic or pathological condition that is characterized by short stature and undersize. Abnormal skeletal growth usually results in an adult who is significantly below the average height.

Genes annotated directly (573):
- Aars1: ISO from ClinVar PMID:25741868
- Abcb4: ISO from ClinVar PMID:17726488
- Abcb7: ISO from ClinVar PMID:26242992
- Abcc6: ISO from ClinVar PMID:10811882
- Abl1 (Abl proto-oncogene 1, non-receptor tyrosine kinase): ISO from ClinVar PMID:20841568
- Acadvl: ISO from ClinVar PMID:14517516
- Acan: IEP PMID:18678883; IEP PMID:9988279; IMP PMID:9192671; 4 more
- Acp5: ISO from ClinVar PMID:21217752
- Acta2: ISO from ClinVar PMID:25741868
- Actb: ISO from ClinVar PMID:12325076
- Adamts17: ISO from ClinVar PMID:25741868
- Aff3: ISO from ClinVar PMID:25741868
- Aff4: ISO from ClinVar PMID:25730767
- Afg2a: ISO from ClinVar PMID:25741868
- Agl: ISO from ClinVar PMID:10655153
- Ago1: ISO from ClinVar PMID:25741868
- Ago2: ISO from ClinVar PMID:25741868
- Aire: ISO from ClinVar PMID:25741868
- Aldh5a1: ISO from ClinVar PMID:17576681
- Alg2: ISO from ClinVar PMID:25741868
- Alms1: ISO from ClinVar PMID:25741868
- Alpl: ISO from ClinVar PMID:25741868
- Als2: ISO from ClinVar PMID:25741868
- Alx4 (aristaless-like homeobox 4): ISO from ClinVar PMID:19692347
- Amer1 (APC membrane recruitment 1): ISO from ClinVar PMID:25741868
- Ank: ISO from ClinVar PMID:25741868
- Ank2: ISO from ClinVar PMID:25741868
- Ankrd11: ISO from ClinVar PMID:17576681
- Ankrd17: ISO from ClinVar PMID:25741868
- Antxr2: ISO from ClinVar PMID:12973667
- Ap4m1 (adaptor-related protein complex AP-4, mu 1): ISO from ClinVar PMID:17576681
- Apc: ISO from ClinVar PMID:1316610
- Arf3 (ARF GTPase 3): ISO from ClinVar PMID:25741868
- Arfgef1: ISO from ClinVar PMID:25741868
- Arhgef9: ISO from ClinVar PMID:28492532
- Arid1a (AT-rich interaction domain 1A): ISO from ClinVar PMID:25741868
- Arid1b (AT-rich interaction domain 1B): ISO from ClinVar PMID:10361086
- Armc9: ISO from ClinVar PMID:25741868
- Arsa: ISO from ClinVar PMID:10477432
- Arsb: ISO from ClinVar PMID:10923267
- Ash1l: ISO from ClinVar PMID:25741868
- Aspm: ISO from ClinVar PMID:19028728
- Ass1: ISO from ClinVar PMID:35433176
- Asxl3: ISO from ClinVar PMID:25741868
- Atp13a2: ISO from ClinVar PMID:25741868
- Atp1a2: ISO from ClinVar PMID:25741868
- Atp1a3: ISO from ClinVar PMID:14499619
- Atp7a: ISO from ClinVar PMID:18414213
- Atp7b: ISO from ClinVar PMID:10453196
- Atrx: ISO from ClinVar PMID:21267006
- Auts2: ISO from ClinVar PMID:25205402
- Avpr2: ISO from ClinVar PMID:1303257
- Bap1: ISO from ClinVar PMID:25741868
- Bbs2: ISO from ClinVar PMID:25741868
- Bcl11b: ISO from ClinVar PMID:25741868
- Bicd2: ISO from ClinVar PMID:23664116
- Bicra (BRD4 interacting chromatin remodeling complex associated protein): ISO from ClinVar PMID:25741868
- Blm: ISO from ClinVar PMID:17407155
- Bmp4: ISO from ClinVar PMID:25741868
- Bmper: ISO from ClinVar PMID:25741868
- Bmpr1b: ISO from ClinVar PMID:25741868
- Bptf: ISO from ClinVar PMID:25741868
- Braf: ISO from ClinVar PMID:11313766
- Brat1: ISO from ClinVar PMID:22279524
- Brca2: ISO from ClinVar PMID:11802209
- Brf1: ISO from ClinVar PMID:25561519
- Btd: ISO from ClinVar PMID:25741868
- Cacna1a: ISO from ClinVar PMID:11439943
- Cacna1e: ISO from ClinVar PMID:17660294
- Cacna1g (calcium channel, voltage-dependent, T type, alpha 1G subunit): ISO from ClinVar PMID:25741868
- Calm1: ISO from ClinVar PMID:25741868
- Camk2a: ISO from ClinVar PMID:25741868
- Camk2d: ISO from ClinVar PMID:25741868
- Cant1 (calcium activated nucleotidase 1): ISO from ClinVar PMID:25741868
- Cav1: ISO from ClinVar PMID:25741868
- Cbl: ISO from ClinVar PMID:25741868
- Cblif (cobalamin binding intrinsic factor): ISO from ClinVar PMID:14576042
- Cc2d1a: ISO from ClinVar PMID:25741868
- Cc2d2a (coiled-coil and C2 domain containing 2A): ISO from ClinVar PMID:16199547
- Ccn2: IMP PMID:11237711
- Cdc45: ISO from ClinVar PMID:28492532
- Cdh23: ISO from ClinVar PMID:18429043
- Cdk13: ISO from ClinVar PMID:25741868
- Cdkn1c: ISO from ClinVar PMID:25741868
- Cep120: ISO from ClinVar PMID:25741868
- Cftr: ISO from ClinVar PMID:11168024
- Chd4: ISO from ClinVar PMID:25741868
- Chd7: ISO from ClinVar PMID:16169932
- Chrnb2: ISO from ClinVar PMID:26467025
- Cic: ISO from ClinVar PMID:25741868
- Cit: ISO from ClinVar PMID:25741868
- Cited2: ISO from ClinVar PMID:25741868
- Cln8 (CLN8 transmembrane ER and ERGIC protein): ISO from ClinVar PMID:28492532
- Clpp: ISO from ClinVar PMID:25741868
- Cltc: ISO from ClinVar PMID:19344873
- Cnot1: ISO from ClinVar PMID:25741868
- Cnot3: ISO from ClinVar PMID:25741868
- Cntnap2: ISO from ClinVar PMID:19896112
- Col11a1: ISO from ClinVar PMID:16199547
- Col11a2: ISO from OMIA PMID:23527306
- Col1a1: ISO from ClinVar PMID:25741868
- Col1a2 (collagen, type I, alpha 2): ISO from ClinVar PMID:16786509
- Col2a1: IAGP PMID:18678883; ISO from ClinVar PMID:15895462
- Col4a2: ISO from ClinVar PMID:22209247
- Col6a2: ISO from ClinVar PMID:15689448
- Col7a1: ISO from ClinVar PMID:12787275
- Col9a1: ISO from ClinVar PMID:28492532
- Comp: ISO from ClinVar PMID:25741868
- Crebbp: ISO from ClinVar PMID:16757948; ISO from ClinVar PMID:18414213
- Crtap: ISO from ClinVar PMID:16199547
- Csf1r: ISO from ClinVar PMID:22197934
- Csnk2a1: ISO from ClinVar PMID:11574463
- Ctcf: ISO from ClinVar PMID:25741868
- Ctla4: ISO from ClinVar PMID:25741868
- Ctnnb1: ISO from ClinVar PMID:23033978
- Ctnnd2: ISO from ClinVar PMID:25741868
- Ctr9: ISO from ClinVar PMID:25741868
- Ctsc: ISO from ClinVar PMID:28492532
- Ctsk: ISO from ClinVar PMID:10074491
- Cul4b: ISO from ClinVar PMID:10978355
- Cwc27: ISO from ClinVar PMID:25741868
- Cyp11b2: ISO from ClinVar PMID:12788848
- Dcaf17: ISO from ClinVar PMID:25741868
- Ddx3x: ISO from ClinVar PMID:22722829
- Ddx41 (DEAD box helicase 41): ISO from ClinVar PMID:25741868
- Dgkz: ISO from ClinVar PMID:28492532
- Dhtkd1: ISO from ClinVar PMID:25741868
- Dhx30: ISO from ClinVar PMID:25741868
- Dlat: ISO from ClinVar PMID:25741868
- Dmd: ISO from ClinVar PMID:11524473
- Dmrt2: ISO from ClinVar PMID:25741868
- Dnajc21: ISO from ClinVar PMID:25741868
- Dnase1l3: ISO from ClinVar PMID:25741868
- Dnm1: ISO from ClinVar PMID:25741868
- Dnmt3a: ISO from ClinVar; ISO from CTD PMID:30478443
- Dnmt3b: ISO from ClinVar PMID:10588719
- Dok7 (docking protein 7): ISO from ClinVar PMID:16917026
- Donson: ISO from ClinVar PMID:25741868; ISO from CTD PMID:28191891
- Dpyd: ISO from ClinVar PMID:10071185
- Dstyk: ISO from ClinVar PMID:27657687
- Dvl1: ISO from ClinVar PMID:25741868
- Dync1h1: ISO from ClinVar PMID:23603762
- Dync2h1: ISO from ClinVar PMID:23339108
- Dyrk1a (dual-specificity tyrosine phosphorylation regulated kinase 1a): ISO from ClinVar PMID:24088041
- Ecel1: ISO from ClinVar PMID:23261301
- Echs1: ISO from ClinVar PMID:25741868
- Eftud2: ISO from ClinVar PMID:25741868
- Egf: ISO from ClinVar PMID:17576681
- Ehmt1: ISO from ClinVar PMID:25741868
- Eln: ISO from ClinVar PMID:25741868
- Ep300: ISO from ClinVar PMID:25741868
- Epg5: ISO from ClinVar PMID:25741868
- Ercc6 (excision repair cross-complementing rodent repair deficiency, complementation group 6): ISO from ClinVar PMID:10767341
- Erf: ISO from ClinVar PMID:25741868
- Espn: ISO from ClinVar PMID:28492532
- Evc2: ISO from ClinVar PMID:10700184
- Exoc6b: ISO from ClinVar PMID:23422942
- Exosc9: ISO from ClinVar PMID:25741868
- Ext1: ISO from ClinVar PMID:17041877
- Extl3 (exostosin-like glycosyltransferase 3): ISO from ClinVar PMID:25741868
- Eya1: ISO from ClinVar PMID:10464653
- Ezh1: ISO from ClinVar PMID:25741868
- Fam111a: ISO from ClinVar PMID:25741868
- Fancb: ISO from ClinVar PMID:25741868
- Fas: ISO from ClinVar PMID:28492532
- Fasl: ISO from ClinVar PMID:28492532
- Fat1: ISO from ClinVar PMID:25741868
- Fat4: ISO from ClinVar PMID:25741868
- Fbn1: ISO from ClinVar PMID:19012347
- Fbn2: ISO from ClinVar PMID:30311386
- Fbxw11: ISO from ClinVar PMID:25741868
- Fbxw4: ISO from ClinVar PMID:12974740
- Fezf2: ISO from ClinVar PMID:25741868
- Fgd1: ISO from ClinVar PMID:19261807
- Fgf10: ISO from ClinVar PMID:25741868
- Fgfr2: ISO from ClinVar PMID:16418739
- Fgfr3: IMP PMID:25456072; ISO from ClinVar PMID:10053006
- Fkrp: ISO from ClinVar PMID:25741868
- Fktn: ISO from ClinVar PMID:10545611
- Flna: ISO from ClinVar PMID:25741868
- Flnb: ISO from ClinVar PMID:16752402
- Fn1: ISO from ClinVar PMID:25741868
- Foxg1 (forkhead box G1): ISO from ClinVar PMID:1356269
- Foxp1: ISO from ClinVar PMID:25741868
- Fra10ac1: ISO from ClinVar PMID:25741868
- Fzd2: ISO from ClinVar PMID:28492532
- Gaa: ISO from ClinVar PMID:11949932
- Gabrg2: ISO from ClinVar PMID:25741868
- Galns: ISO from ClinVar PMID:10814710
- Gata3 (GATA binding protein 3): ISO from ClinVar PMID:25741868
- Gata6: ISO from ClinVar PMID:25741868
- Gatad2b: ISO from ClinVar PMID:25741868
- Gatm: ISO from ClinVar PMID:25741868
- Gck (glucokinase): ISO from ClinVar PMID:27269892
- Ggcx: ISO from ClinVar PMID:18800149
- Gh: ISO PMID:2152867; ISO from ClinVar PMID:25741868; ISO PMID:27252485; 1 more
- Ghr: ISO from ClinVar PMID:14594108; ISO PMID:9373455; ISO PMID:9814495 | treatment, ISO PMID:22026923
- Ghrl: ISO PMID:20861603
- Ghsr: ISO from ClinVar PMID:14715843; ISO PMID:21084395; ISO PMID:7968381
- Gja8 (gap junction protein, alpha 8): ISO from ClinVar PMID:19684000
- Gjb2: ISO from ClinVar PMID:10204859
- Gli2: ISO from ClinVar PMID:25741868
- Gm25541: ISO from ClinVar PMID:25741868
- Gmppb: ISO from ClinVar PMID:23768512
- Gnai2 (G protein subunit alpha i2): ISO from ClinVar PMID:35101336
- Gnas: ISO from ClinVar PMID:10980525
- Gnb1: ISO from ClinVar PMID:25741868
- Gnptab: ISO from ClinVar PMID:16199547
- Gpr161: ISO from ClinVar PMID:25322266
- Grcc10: ISO from ClinVar PMID:21937992
- Gria4: ISO from ClinVar PMID:25741868
- Grin1: ISO from ClinVar PMID:25741868
- Grin2b: ISO from ClinVar PMID:25741868
- Gstk1: treatment, IEP PMID:24285747
- Gstm4: treatment, IEP PMID:24285747
- Gys2: ISO from ClinVar PMID:28492532
- H3f3a: ISO from ClinVar PMID:25741868
- H3f3b: ISO from ClinVar PMID:25741868
- Haao (3-hydroxyanthranilate 3,4-dioxygenase): ISO from ClinVar PMID:25741868
- Hapln1: IMP PMID:9988279; ISO from CTD PMID:9988279
- Hars1 (histidyl-tRNA synthetase 1): ISO from ClinVar PMID:17576681
- Hdac2: ISO from ClinVar PMID:11302704
- Hdac8: ISO from ClinVar PMID:21320778
- Herc1: ISO from ClinVar PMID:28492532
- Hesx1: ISO from ClinVar PMID:10599689
- Hivep2 (human immunodeficiency virus type I enhancer binding protein 2): ISO from ClinVar PMID:12527760
- Hnrnpu: ISO from ClinVar PMID:25741868
- Hsd17b4: ISO from ClinVar PMID:24033266
- Huwe1: ISO from ClinVar PMID:25741868
- Iars2: ISO from ClinVar PMID:25741868
- Ids: ISO from ClinVar PMID:10215411
- Idua (iduronidase, alpha-L): ISO from ClinVar PMID:25741868
- Ift172: ISO from ClinVar PMID:25741868
- Ift81: ISO from ClinVar PMID:25741868
- Igf1: ISO PMID:20102388; ISO PMID:20668042
- Igf1r: ISO from ClinVar PMID:22309212
- Igfbp3: ISO PMID:17396438
- Ihh: ISO from ClinVar PMID:25741868
- Ikbkg: ISO from ClinVar PMID:25741868
- Il1rapl1: ISO from ClinVar PMID:25741868
- Insr: ISO from ClinVar PMID:25741868
- Iqsec2 (IQ motif and Sec7 domain 2): ISO from ClinVar PMID:25741868
- Itpr1: ISO from ClinVar PMID:12824425
- Kansl1: ISO from ClinVar PMID:24056718
- Kat6b: ISO from ClinVar PMID:25741868
- Kcna1: ISO from ClinVar PMID:23349320
- Kcna2: ISO from ClinVar PMID:28492532
- Kcnh1: ISO from ClinVar PMID:28492532
- Kcnj11: ISO from ClinVar PMID:17021801
- Kcnj2: ISO from ClinVar PMID:12148092
- Kcnq2: ISO from ClinVar PMID:12742592
- Kcnq5 (potassium voltage-gated channel, subfamily Q, member 5): ISO from ClinVar PMID:28492532
- Kcnt1: ISO from ClinVar PMID:25741868
- Kcnv2: ISO from ClinVar PMID:17896311
- Kctd7: ISO from ClinVar PMID:22606975
- Kdm1a: ISO from ClinVar PMID:25741868
- Kdm3b: ISO from ClinVar PMID:25741868
- Kdm5b: ISO from ClinVar PMID:25741868
- Kdm5c: ISO from ClinVar PMID:15586325
- Kdm6a: ISO from ClinVar PMID:23076834
- Kif11: ISO from ClinVar PMID:25741868
- Kif1a: ISO from ClinVar PMID:25265257
- Kif22 (kinesin family member 22): ISO from ClinVar PMID:22152677
- Kif5b (kinesin family member 5B): ISO from ClinVar PMID:25741868
- Kif7: ISO from ClinVar PMID:19666503
- Klhl15: ISO from ClinVar PMID:25741868
- Kmt2a: ISO from ClinVar PMID:22795537
- Kmt2c (lysine (K)-specific methyltransferase 2C): ISO from ClinVar PMID:25741868
- Kmt2d: ISO from ClinVar PMID:21280141
- Kmt2e: ISO from ClinVar PMID:25741868
- Kras (Kras proto-oncogene, GTPase): ISO from ClinVar PMID:16474405
- Krt9: ISO from ClinVar PMID:22262370
- Lama5: ISO from ClinVar PMID:25741868
- Larp7: ISO from ClinVar PMID:25741868
- Las1l: ISO from ClinVar PMID:25741868
- Lbr: ISO from ClinVar PMID:25741868
- Lemd2: ISO from ClinVar PMID:25741868
- Lig4: ISO from ClinVar PMID:11779494
- Lmbrd1: ISO from ClinVar PMID:28492532
- Lmbrd2: ISO from ClinVar PMID:25741868
- Lmna: ISO from ClinVar PMID:10908904
- Lonp1: ISO from ClinVar PMID:25741868
- Loxhd1: ISO from ClinVar PMID:24033266
- Lrba: ISO from ClinVar PMID:25741868
- Lrp2: ISO from ClinVar PMID:25741868
- Lrp6 (low density lipoprotein receptor-related protein 6): ISO from ClinVar PMID:25741868
- Lrrc8a: ISO from ClinVar PMID:25741868
- Lrsam1: ISO from ClinVar PMID:25741868
- Lsr: ISO from ClinVar PMID:25741868
- Ltbp1: ISO from ClinVar PMID:25741868
- Ltbp2: ISO from ClinVar PMID:25741868
- Lztr1: ISO from ClinVar PMID:24362817
- Macf1: ISO from ClinVar PMID:25741868
- Magel2: ISO from ClinVar; ISO from ClinVar PMID:25473036
- Map2k1: ISO from ClinVar PMID:12370306
- Mapk1: ISO from ClinVar PMID:25741868
- Mars1: ISO from ClinVar PMID:25741868
- Mau2: ISO from ClinVar PMID:25741868
- Mbtps2: ISO from ClinVar PMID:28492532
- Mcm8: ISO from ClinVar PMID:31042289
- Mcub: ISO from ClinVar PMID:25741868
- Mecp2: ISO from ClinVar PMID:11055898
- Med12: ISO from ClinVar PMID:25741868
- Med13: ISO from ClinVar PMID:25741868
- Med13l: ISO from ClinVar PMID:25741868
- Med27: ISO from ClinVar PMID:25741868
- Mefv: ISO from ClinVar PMID:10090880
- Megf8: ISO from ClinVar PMID:25741868
- Mettl23: ISO from ClinVar PMID:25741868
- Mir17hg: ISO from ClinVar PMID:21892160
- Mlycd: ISO from ClinVar PMID:28492532
- Mme: ISO from ClinVar PMID:25741868
- Morc2a: ISO from ClinVar PMID:25741868
- Mpdu1: ISO from ClinVar PMID:25741868
- Mpo (myeloperoxidase): ISO from ClinVar PMID:15108282
- mt-Co1: ISO from ClinVar PMID:15647368
- mt-Te: ISO from ClinVar PMID:28027978
- mt-Tk: ISO from ClinVar PMID:12784281
- mt-Tl1: ISO from ClinVar PMID:10799437
- Mtfmt: ISO from ClinVar PMID:21907147
- Mto1 (mitochondrial tRNA translation optimization 1): ISO from ClinVar PMID:22608499
- Mtor: ISO from ClinVar PMID:23636326
- Mvk: ISO from ClinVar PMID:20194276
- Mycn: ISO from ClinVar PMID:15821734
- Myh7b: ISO from ClinVar PMID:28492532
- Myh9 (myosin, heavy polypeptide 9, non-muscle): ISO from ClinVar PMID:25741868
- Mylk (myosin, light polypeptide kinase): ISO from ClinVar PMID:25741868
- Myo15a: ISO from ClinVar PMID:24033266
- Myo18b: ISO from ClinVar PMID:28492532
- Myo7a: ISO from ClinVar PMID:25741868
- Naa15: ISO from ClinVar PMID:25741868
- Nalcn: ISO from ClinVar PMID:25683120
- Nbas: ISO from ClinVar PMID:25741868
- Ndufaf8: ISO from ClinVar PMID:25741868
- Neb: ISO from ClinVar PMID:25741868
- Neu1: ISO from ClinVar PMID:10767332
- Nf1: ISO from ClinVar PMID:10336779
- Nfia: ISO from ClinVar PMID:25741868
- Ngly1: ISO from ClinVar PMID:16199547
- Nhej1: ISO from ClinVar PMID:16439204
- Nipbl: ISO from ClinVar PMID:25741868
- Nlrp3: ISO from ClinVar PMID:11687797
- Notch2 (notch 2): ISO from ClinVar PMID:19445024
- Npr2: ISO from ClinVar PMID:15146390
- Nptn: ISO from ClinVar PMID:25741868
- Nthl1: ISO from ClinVar PMID:25741868
- Ntrk1: ISO from ClinVar PMID:10861667
- Nuf2 (NUF2, NDC80 kinetochore complex component): ISO from ClinVar PMID:25741868
- Nusap1: ISO from ClinVar PMID:25741868
- Nxn: ISO from ClinVar PMID:25741868
- Ocrl: ISO from ClinVar PMID:21031565
- Odad2 (outer dynein arm docking complex subunit 2): ISO from ClinVar PMID:25741868
- Ogt: ISO from ClinVar PMID:25741868
- Opa1: ISO from ClinVar PMID:17722006
- Orc1: ISO from ClinVar PMID:21358631; ISO from CTD PMID:21358633
- Osgep: ISO from ClinVar PMID:25741868
- Otc: ISO from ClinVar PMID:25741868
- Otx2: ISO from ClinVar PMID:22715480
- Pah: ISO from ClinVar PMID:10479481
- Pank2: ISO from ClinVar PMID:11479594
- Papss2: ISO from ClinVar PMID:25741868
- Pcdh19: ISO from ClinVar PMID:25741868
- Pcsk1: IMP PMID:12145326
- Pdcd10: ISO from ClinVar PMID:15543491
- Pde3a (phosphodiesterase 3A, cGMP inhibited): ISO from ClinVar PMID:25961942
- Pdha1: ISO from ClinVar PMID:25741868
- Pex6: ISO from ClinVar PMID:15542397
- Pfas: ISO from ClinVar PMID:25741868
- Pgap2: ISO from ClinVar PMID:25741868
- Phex (phosphate regulating endopeptidase homolog, X-linked): ISO from ClinVar PMID:25741868
- Phip: ISO from ClinVar PMID:25741868
- Phka2: ISO from ClinVar PMID:10330341
- Phkb: ISO from ClinVar PMID:16199547

Identifier: DOID:9007661
Synonyms: Nanism; short stature
Parent terms: is a bone development disease; is a endocrine system disease; is a genetic disease
Child terms with annotated genes: congenital hypothyroidism (63); mulibrey nanism (3); Weill-Marchesani syndrome (6); Boomerang dysplasia (1); rapadilino syndrome (1); 3-M syndrome (3); Robinow syndrome (10); Desbuquois dysplasia (2); fibrochondrogenesis (2); isolated growth hormone deficiency (20); Seckel syndrome 1 (3); Seckel syndrome 4 (1); Seckel syndrome 2 (2); Zaki syndrome (1); diphthamide deficiency syndrome (4); Watson syndrome (1); joint laxity, short stature, and myopia (1); otospondylomegaepiphyseal dysplasia, autosomal recessive (2); hypochondroplasia (1); Kniest dysplasia (1); acromesomelic dysplasia (8); Kenny-Caffey syndrome type 2 (2); anauxetic dysplasia (3); AMED syndrome (1); short stature, hearing loss, retinitis pigmentosa, and distinctive facies (1); intellectual developmental disorder with abnormal behavior, microcephaly, and short stature (1); Silverman-Handmaker type dyssegmental dysplasia (1); Dyggve-Melchior-Clausen disease (2); geroderma osteodysplasticum (1); Oliver-McFarlane syndrome (1); metatropic dysplasia (1); parastremmatic dwarfism (1); intellectual developmental disorder with short stature and behavioral abnormalities (1); Aarskog syndrome (1); De Sanctis-Cacchione syndrome (1); spondylometaepiphyseal dysplasia, short limb-hand type (1); spondylometaphyseal dysplasia Megarbane-Dagher-Melike type (1); Silver-Russell syndrome (10); diastrophic dysplasia (2); Cockayne syndrome (10); achondroplasia (19); Growth Hormone Insensitivity with Immune Dysregulation (2); SHORT STATURE, OLIGODONTIA, DYSMORPHIC FACIES, AND MOTOR DELAY (1); SHORT STATURE, MICROCEPHALY, AND ENDOCRINE DYSFUNCTION (1); Microcephalic Osteodysplastic Primordial Dwarfism (5); Growth Retardation, Developmental Delay, Coarse Facies, and Early Death (1); Short Limb Dwarfism Al Gazali Type (1); Microcephaly, Short Stature, and Polymicrogyria with or without Seizures (1); PRIMORDIAL DWARFISM-IMMUNODEFICIENCY-LIPODYSTROPHY SYNDROME (1); Lessel-Kubisch Syndrome (1); Atelosteogenesis Type 3 (1); Short Stature and Microcephaly with Genital Anomalies (1); Short Stature, Facial Dysmorphism, and Skeletal Anomalies with or without Cardiac Anomalies (2); SHORT STATURE WITH MICROCEPHALY AND DISTINCTIVE FACIES (1); Juberg-Hayward Syndrome (2); Tessadori-Bicknell-van Haaften neurodevelopmental syndrome 1 (1); INTELLECTUAL DEVELOPMENTAL DISORDER WITH SHORT STATURE, FACIAL ANOMALIES, AND SPEECH DEFECTS (1); SHORT STATURE-MICROGNATHIA SYNDROME (1); SHORT STATURE, DAUBER-ARGENTE TYPE (1); SKELETAL DYSPLASIA, MILD, WITH JOINT LAXITY AND ADVANCED BONE AGE (1)
